Organism: Drosophila melanogaster
Source: Alliance of Genome Resources curated wild-type expression (part 1 of 2)

Genes expressed here (672):
- 14-3-3epsilon (14-3-3epsilon): (wandering third instar larval stage, in situ reporter)
- 14-3-3zeta: (wandering third instar larval stage, in situ reporter)
- 18w: (embryonic stage, in situ reporter); (embryonic stage 17, RNA in situ) PMID:7600965; 9 more
- a: (embryonic stage, RNA in situ) PMID:10790336; (embryonic stage, immunohistochemistry) PMID:10790336
- Ac76E: (third instar larval stage, RNA in situ) PMID:19651894
- Ada3: (third instar larval stage, RNA in situ) PMID:17967867
- AdamTS-A: (dorsal closure stage, RNA in situ) PMID:23536567; (embryonic stage 16, RNA in situ) PMID:23536567; 6 more
- Adar: (third instar larval stage, protein expression) PMID:22531175
- Adh: (third instar larval stage, northern) PMID:2465876
- AdoR: (third instar larval stage, RNA in situ) PMID:17368195
- AGO1 (Argonaute-1): (wandering third instar larval stage, in situ reporter)
- AIMP1: (embryonic stage 13, RNA in situ); (embryonic stage 15, RNA in situ); 2 more
- AlaRS (Alanyl-tRNA synthetase): (embryonic stage, RNA in situ) PMID:10233165
- Alg11: (embryonic stage 13, RNA in situ); (embryonic stage 15, RNA in situ); 2 more
- Alg2: (embryonic stage 15, RNA in situ); (embryonic stage 13, RNA in situ); 2 more
- Alp1: (embryonic stage 14, RNA in situ); (embryonic stage 15, RNA in situ); 2 more
- alpha-Est10: (wandering third instar larval stage, in situ reporter)
- alpha-Man-Ib: (embryonic stage 15, RNA in situ); (embryonic stage 16, RNA in situ); 2 more
- alpha-Spec: (third instar larval stage, immunohistochemistry) PMID:21111816
- alphaCOP: (embryonic stage 13, RNA in situ); (embryonic stage 14, RNA in situ); 2 more
- AnxB11: (embryonic stage 14, RNA in situ); (embryonic stage 13, RNA in situ); 2 more
- apt: (wandering third instar larval stage, in situ reporter)
- ArfGAP3: (embryonic stage 13, RNA in situ); (embryonic stage 14, RNA in situ); 2 more
- ArgRS: (embryonic stage 15, RNA in situ); (embryonic stage, RNA in situ) PMID:10233165; 3 more
- arm: (third instar larval stage, protein expression) PMID:1879348; (larval stage, protein expression) PMID:2261639; 2 more
- Art4: (prepupal stage P3, western) PMID:17459088; (prepupal stage P3, in situ reporter) PMID:17459088; 10 more
- ash2: (third instar larval stage, western) PMID:8889525
- AsnRS: (embryonic stage, RNA in situ) PMID:10233165
- AspRS: (embryonic stage, RNA in situ) PMID:10233165
- asRNA:Eig63F-2 (antisense RNA:Ecdysone-induced gene 63F 2): (larval stage, northern) PMID:7671827
- Atf3: (wandering third instar larval stage, in situ reporter) PMID:22851689
- ATP7: (third instar larval stage, in situ reporter) PMID:18321764
- Atpalpha: (larval stage, northern) PMID:2540956; (embryonic stage 16, immunohistochemistry) PMID:12930776
- Aven: (embryonic stage 16, RNA in situ) PMID:21368576
- B4: (wandering third instar larval stage, in situ reporter)
- bab1: (embryonic stage, in situ reporter) PMID:21425087; (embryonic stage 17, in situ reporter) PMID:12324949
- Bacc: (larval stage, in situ reporter) PMID:23142736; (wandering third instar larval stage, in situ reporter)
- bai: (embryonic stage 15, RNA in situ); (embryonic stage 13, RNA in situ); 2 more
- bark: (embryonic stage 15, RNA in situ) PMID:25704509; (embryonic stage 15, RNA in situ) PMID:25982676; 14 more
- bbg: (embryonic stage 16, in situ reporter) PMID:16423565; (wandering third instar larval stage, in situ reporter); 1 more
- bel: (prepupal stage P3, transcript expression) PMID:24374353; (wandering third instar larval stage, transcript expression) PMID:24374353; 3 more
- ben: (third instar larval stage, RNA in situ) PMID:8394720
- beta-Spec (beta Spectrin): (embryonic stage 16, immunohistochemistry) PMID:7925008
- betaCOP: (embryonic stage 16, RNA in situ); (embryonic stage 15, RNA in situ); 2 more
- bin3: (wandering third instar larval stage, in situ reporter)
- BOD1: (embryonic stage 15, RNA in situ); (embryonic stage 16, RNA in situ); 2 more
- bou: (embryonic stage 14, RNA in situ); (embryonic stage 13, RNA in situ); 3 more
- br: (second instar larval stage, in situ reporter) PMID:21558376; (late third instar larval stage, northern) PMID:9647692; 2 more
- brm: (larval stage, immunohistochemistry) PMID:10601025
- BRWD3: (prepupal stage P4, transcript expression) PMID:24374353; (prepupal stage P1, transcript expression) PMID:24374353; 3 more
- Bsg: (wandering third instar larval stage, in situ reporter)
- Btk: (embryonic stage 13, RNA in situ) PMID:2129225; (embryonic stage 12, RNA in situ) PMID:2129225; 1 more
- btl (breathless): (embryonic stage 16, RNA in situ) PMID:8330538; (embryonic stage 13, RNA in situ) PMID:8330538; 4 more
- btsz: (embryonic stage 14, RNA in situ); (embryonic stage 15, RNA in situ); 2 more
- bun: (wandering third instar larval stage, in situ reporter)
- Bx (Beadex): (larval stage, in situ reporter) PMID:28476910
- Bx42: (third instar larval stage, immunohistochemistry) PMID:2495915
- C1GalTA: (larval stage, RT-PCR) PMID:18824562
- cact: (prepupal stage P4(ii), northern) PMID:11973616; (prepupal stage P1, northern) PMID:11973616
- CadN: (wandering third instar larval stage, in situ reporter)
- CalpC: (larval stage, RT-PCR) PMID:12646209
- Calr: (wandering third instar larval stage, in situ reporter)
- caps: (wandering third instar larval stage, in situ reporter)
- ccb: (embryonic stage 17, in situ reporter) PMID:24605774; (larval stage, in situ reporter) PMID:24605774
- Ccdc85: (embryonic stage 15, RNA in situ); (embryonic stage 14, RNA in situ); 2 more
- CG10286 (uncharacterized protein): (wandering third instar larval stage, in situ reporter)
- CG10365: (embryonic stage 16, RNA in situ); (embryonic stage 13, RNA in situ); 2 more
- CG10433: (embryonic stage 15, RNA in situ); (embryonic stage 16, RNA in situ); 2 more
- CG10479: (wandering third instar larval stage, in situ reporter)
- CG11076: (embryonic stage 13, RNA in situ); (embryonic stage 15, RNA in situ); 2 more
- CG11790: (embryonic stage 15, RNA in situ); (embryonic stage 16, RNA in situ); 2 more
- CG11857: (embryonic stage 13, RNA in situ); (embryonic stage 16, RNA in situ); 2 more
- CG12075: (embryonic stage 13, RNA in situ); (embryonic stage 15, RNA in situ); 2 more
- CG1236 (uncharacterized protein): (embryonic stage 15, RNA in situ); (embryonic stage 14, RNA in situ); 2 more
- CG12384: (embryonic stage 15, RNA in situ); (embryonic stage 14, RNA in situ); 2 more
- CG1273: (embryonic stage 13, RNA in situ); (embryonic stage 15, RNA in situ); 2 more
- CG12744: (embryonic stage 15, RNA in situ); (embryonic stage 16, RNA in situ); 2 more
- CG12814: (wandering third instar larval stage, in situ reporter)
- CG13159: (embryonic stage 16, RNA in situ); (embryonic stage 14, RNA in situ); 2 more
- CG13506: (embryonic stage 16, RNA in situ); (embryonic stage 15, RNA in situ); 2 more
- CG13887: (embryonic stage 14, RNA in situ); (embryonic stage 16, RNA in situ); 2 more
- CG14253: (wandering third instar larval stage, in situ reporter)
- CG14453: (embryonic stage 13, RNA in situ); (embryonic stage 15, RNA in situ); 2 more
- CG14636: (embryonic stage 16, RNA in situ); (embryonic stage 15, RNA in situ); 2 more
- CG14830: (embryonic stage 14, RNA in situ); (embryonic stage 16, RNA in situ); 2 more
- CG1486: (embryonic stage 16, RNA in situ); (embryonic stage 15, RNA in situ); 2 more
- CG15199: (larval stage, RNA in situ) PMID:18028914; (embryonic stage, RNA in situ) PMID:18028914
- CG15202: (embryonic stage, RNA in situ) PMID:18028914; (larval stage, RNA in situ) PMID:18028914
- CG15239: (embryonic stage 14, RNA in situ); (embryonic stage 16, RNA in situ); 2 more
- CG15743: (embryonic stage 16, RNA in situ); (embryonic stage 13, RNA in situ); 2 more
- CG15814: (embryonic stage 15, RNA in situ); (embryonic stage 13, RNA in situ); 2 more
- CG17271: (embryonic stage 15, RNA in situ); (embryonic stage 14, RNA in situ); 2 more
- CG18507: (embryonic stage 15, RNA in situ); (embryonic stage 13, RNA in situ); 2 more
- CG1986: (embryonic stage 14, RNA in situ); (embryonic stage 13, RNA in situ); 2 more
- CG2021: (wandering third instar larval stage, in situ reporter)
- CG2641: (embryonic stage 16, RNA in situ); (embryonic stage 13, RNA in situ); 2 more
- CG2812: (embryonic stage 14, RNA in situ); (embryonic stage 13, RNA in situ); 2 more
- CG30291: (embryonic stage 13, RNA in situ); (embryonic stage 14, RNA in situ); 2 more
- CG3036: (embryonic stage 16, RNA in situ) PMID:18255354; (embryonic stage 13, RNA in situ) PMID:18255354; 2 more
- CG30394: (embryonic stage 15, RNA in situ); (embryonic stage 13, RNA in situ); 2 more
- CG30491: (embryonic stage 15, RNA in situ); (embryonic stage 14, RNA in situ); 2 more
- CG31145: (embryonic stage 14, RNA in situ); (embryonic stage 15, RNA in situ); 4 more
- CG31741: (third instar - uncleared gut stage, RNA in situ) PMID:21948708
- CG31808: (embryonic stage 15, RNA in situ); (embryonic stage 16, RNA in situ); 2 more
- CG31809: (embryonic stage 13, RNA in situ); (embryonic stage 16, RNA in situ); 2 more
- CG31810: (embryonic stage 14, RNA in situ); (embryonic stage 15, RNA in situ); 2 more
- CG32137: (embryonic stage 16, RNA in situ); (embryonic stage 15, RNA in situ); 2 more
- CG32276: (embryonic stage 13, RNA in situ); (embryonic stage 15, RNA in situ); 2 more
- CG32344: (embryonic stage 15, RNA in situ); (embryonic stage 16, RNA in situ); 2 more
- CG34056: (embryonic stage 16, RNA in situ) PMID:16128800
- CG3829: (third instar - cleared gut stage, RNA in situ) PMID:21948708
- CG40006: (third instar - uncleared gut stage, RNA in situ) PMID:21948708
- CG42507: (embryonic stage 16, RNA in situ); (embryonic stage 13, RNA in situ); 2 more
- CG4281: (embryonic stage 14, RNA in situ); (embryonic stage 16, RNA in situ); 2 more
- CG4293: (embryonic stage 14, RNA in situ); (embryonic stage 16, RNA in situ); 2 more
- CG43325: (embryonic stage 15, RNA in situ); (embryonic stage 14, RNA in situ); 2 more
- CG43326: (embryonic stage 15, RNA in situ); (embryonic stage 14, RNA in situ); 2 more
- CG43693: (embryonic stage 14, RNA in situ); (embryonic stage 13, RNA in situ); 2 more
- CG43861: (embryonic stage 13, RNA in situ); (embryonic stage 16, RNA in situ); 2 more
- CG4511: (embryonic stage 16, RNA in situ); (embryonic stage 13, RNA in situ); 2 more
- CG4612: (wandering third instar larval stage, in situ reporter)
- CG46280: (embryonic stage 15, RNA in situ); (embryonic stage 13, RNA in situ); 2 more
- CG46385: (embryonic stage 16, RNA in situ); (embryonic stage 16, RNA in situ) PMID:21698206; 7 more
- CG4968: (wandering third instar larval stage, in situ reporter)
- CG5021: (embryonic stage 14, RNA in situ); (embryonic stage 15, RNA in situ); 2 more
- CG5033: (embryonic stage 14, RNA in situ); (embryonic stage 13, RNA in situ); 2 more
- CG5292 (uncharacterized protein): (embryonic stage 15, RNA in situ); (embryonic stage 14, RNA in situ); 2 more
- CG5382: (embryonic stage 16, RNA in situ); (embryonic stage 15, RNA in situ); 2 more
- CG5493 (uncharacterized protein): (embryonic stage 15, RNA in situ); (embryonic stage 14, RNA in situ); 2 more
- CG6055: (embryonic stage 14, RNA in situ); (embryonic stage 13, RNA in situ); 2 more
- CG6126: (embryonic stage 16, RNA in situ); (embryonic stage 13, RNA in situ); 2 more
- CG6321: (embryonic stage 14, RNA in situ); (embryonic stage 16, RNA in situ); 2 more
- CG6928 (uncharacterized protein): (embryonic stage 14, RNA in situ); (embryonic stage 13, RNA in situ); 2 more
- CG7149: (wandering third instar larval stage, in situ reporter)
- CG7227: (third instar - uncleared gut stage, RNA in situ) PMID:21948708
- CG7556: (embryonic stage 15, RNA in situ); (embryonic stage 16, RNA in situ); 2 more
- CG7872: (embryonic stage 13, RNA in situ); (embryonic stage 15, RNA in situ); 2 more
- CG7881: (embryonic stage 14, RNA in situ) PMID:18255354; (embryonic stage 13, RNA in situ) PMID:18255354; 3 more
- CG7888: (embryonic stage 16, RNA in situ); (embryonic stage 15, RNA in situ); 2 more
- CG7991 (uncharacterized protein): (wandering third instar larval stage, in situ reporter)
- CG8230: (embryonic stage 14, RNA in situ); (embryonic stage 16, RNA in situ); 2 more
- CG8237: (embryonic stage 13, RNA in situ); (embryonic stage 16, RNA in situ); 2 more
- CG8320: (embryonic stage 14, RNA in situ); (embryonic stage 13, RNA in situ); 2 more
- CG8353: (embryonic stage 15, RNA in situ); (embryonic stage 13, RNA in situ); 2 more
- CG8435 (uncharacterized protein): (embryonic stage 13, RNA in situ); (embryonic stage 14, RNA in situ); 2 more
- CG8708: (embryonic stage 13, RNA in situ); (embryonic stage 14, RNA in situ); 6 more
- CG9175: (embryonic stage 16, RNA in situ); (embryonic stage 14, RNA in situ); 2 more
- CG9302: (embryonic stage 14, RNA in situ); (embryonic stage 15, RNA in situ); 2 more
- CG9449: (embryonic stage 14, RNA in situ); (embryonic stage 16, RNA in situ); 2 more
- CG9590: (embryonic stage 14, RNA in situ); (embryonic stage 16, RNA in situ); 2 more
- CG9706: (embryonic stage 16, RNA in situ); (embryonic stage 15, RNA in situ); 2 more
- Chc: (embryonic stage 17, RNA in situ) PMID:19577664; (embryonic stage 14, immunohistochemistry); 19 more
- Chd64: (embryonic stage 15, RNA in situ); (embryonic stage 13, RNA in situ); 2 more
- CHES-1-like: (embryonic stage 16, RNA in situ) PMID:22814603; (embryonic stage 17, RNA in situ) PMID:22814603
- Chi: (larval stage, immunohistochemistry) PMID:9334334
- CHKov2 (CHK domain ov2): (embryonic stage 15, RNA in situ); (embryonic stage 16, RNA in situ); 2 more
- CHOp24: (embryonic stage 16, RNA in situ); (embryonic stage 14, RNA in situ); 2 more
- Chro: (third instar larval stage, immunohistochemistry) PMID:17540360
- Cht2: (embryonic stage 16, immunohistochemistry) PMID:27832982; (embryonic stage 17, immunohistochemistry) PMID:27832982; 3 more
- Cip4: (embryonic stage 16, immunohistochemistry) PMID:20554864
- Cndp2: (third instar larval stage, western) PMID:30885138
- Cog1: (embryonic stage 15, RNA in situ); (embryonic stage 13, RNA in situ); 2 more
- Cog2: (embryonic stage 16, RNA in situ); (embryonic stage 13, RNA in situ); 2 more
- Cog3: (embryonic stage 14, RNA in situ); (embryonic stage 13, RNA in situ); 2 more
- Cog4: (embryonic stage 15, RNA in situ); (embryonic stage 13, RNA in situ); 2 more
- Cog6: (embryonic stage 16, RNA in situ); (embryonic stage 15, RNA in situ); 2 more
- coil: (larval stage, immunohistochemistry) PMID:19158395
- cold: (embryonic stage 13, RNA in situ) PMID:21423573; (embryonic stage 13, in situ reporter) PMID:21423573
- cora: (embryonic stage 15, immunohistochemistry) PMID:8162854; (embryonic stage 16, immunohistochemistry) PMID:8162854; 4 more
- corto: (wandering third instar larval stage, in situ reporter)
- cpo: (wandering third instar larval stage, in situ reporter)
- CR43276: (wandering third instar larval stage, in situ reporter)
- crb: (embryonic stage 13, immunohistochemistry) PMID:17355978; (embryonic stage 15, immunohistochemistry) PMID:18177979; 1 more
- crc: (wandering third instar larval stage, RNA in situ) PMID:10924469
- CrebA: (embryonic stage 14, immunohistochemistry) PMID:32613751; (embryonic stage 10, immunohistochemistry) PMID:32613751; 13 more
- crm: (third instar larval stage, immunohistochemistry) PMID:9310333
- crp: (larval stage, immunohistochemistry) PMID:25888431; (third instar larval stage, RNA in situ) PMID:25888431
- crq: (wandering third instar larval stage, RNA in situ) PMID:21948708; (third instar - cleared gut stage, RNA in situ) PMID:21948708
- cry: (third instar larval stage, in situ reporter) PMID:28781048
- CrzR: (embryonic stage 14, RNA in situ); (embryonic stage 16, RNA in situ); 2 more
- Cth: (third instar larval stage, RNA in situ) PMID:1295740
- CtsL1 (Cathepsin L1): (third instar larval stage, RNA in situ) PMID:7851441
- cu (curled): (embryonic stage, RNA in situ) PMID:19581445
- cuc: (wandering third instar larval stage, in situ reporter)
- Cyp18a1 (Cytochrome P450 18a1): (embryonic stage 15, RNA in situ); (early third instar larval stage, RNA in situ) PMID:20932968; 3 more
- Cyp28c1: (embryonic stage 16, RNA in situ) PMID:19289821; (third instar larval stage, RNA in situ) PMID:19289821; 3 more
- Cyp4c3: (embryonic stage 15, RNA in situ) PMID:19289821; (embryonic stage 13, RNA in situ) PMID:19289821; 2 more
- Cyt-b5: (embryonic stage 15, RNA in situ); (embryonic stage 16, RNA in situ); 2 more
- da: (larval stage, western) PMID:8217842; (embryonic stage, immunohistochemistry) PMID:7600969; 1 more
- Damm: (third instar larval stage, RNA in situ) PMID:11337486
- Ddx56: (larval stage, northern) PMID:9520435
- Decay (Death executioner caspase related to Apopain/Yama): (third instar larval stage, northern) PMID:10521468
- DENR: (larval stage, RT-PCR) PMID:25043021
- Der-1: (embryonic stage 13, RNA in situ); (embryonic stage 14, RNA in situ); 2 more
- dia: (embryonic stage 14, immunohistochemistry) PMID:19531358; (embryonic stage 16, immunohistochemistry) PMID:19531358; 6 more
- Dif: (prepupal stage P4(ii), northern) PMID:11973616
- dimm: (larval stage, in situ reporter) PMID:10924469; (third instar larval stage, in situ reporter) PMID:12642483
- dlg1: (larval stage, immunohistochemistry) PMID:1651169; (embryonic stage 16, immunohistochemistry) PMID:12930776
- dlt: (embryonic stage, immunohistochemistry) PMID:10102271
- DnaJ-H: (wandering third instar larval stage, in situ reporter)
- dnc: (embryonic stage 15, RNA in situ); (embryonic stage 13, RNA in situ); 2 more
- Dnz1: (embryonic stage, RNA in situ) PMID:18719403
- Doa: (larval stage, western) PMID:11014821; (wandering third instar larval stage, immunohistochemistry) PMID:11014821
- dom: (third instar larval stage, immunohistochemistry) PMID:11262242
- dpr17: (embryonic stage 13, RNA in situ); (embryonic stage 16, RNA in situ); 2 more
- dpy: (third instar larval stage, RT-PCR) PMID:18725942
- Dpy-30L1: (larval stage, in situ reporter) PMID:18588663
- drl: (dorsal closure stage, in situ reporter) PMID:17507403; (embryonic stage 16, in situ reporter) PMID:17507403; 4 more
- Dronc: (third instar larval stage, northern) PMID:10200258
- drpr: (prepupal stage P3, immunohistochemistry) PMID:20577216; (prepupal stage P4, immunohistochemistry) PMID:20577216
- dsb: (third instar - uncleared gut stage, RNA in situ) PMID:21948708; (third instar - partially cleared gut stage, RNA in situ) PMID:21948708; 1 more
- dsf: (larval stage, northern) PMID:9883729
- Dysb: (embryonic stage 15, RNA in situ); (embryonic stage 13, RNA in situ); 2 more
- E2f1: (wandering third instar larval stage, in situ reporter)
- EAChm: (embryonic stage 15, RNA in situ); (embryonic stage 14, RNA in situ); 2 more
- ebd1: (third instar larval stage, immunohistochemistry) PMID:21399610; (embryonic stage, immunohistochemistry) PMID:21399610; 2 more
- eca: (embryonic stage 14, RNA in situ); (embryonic stage 16, RNA in situ); 2 more
- EcR: (third instar larval stage L1, immunohistochemistry) PMID:21981918; (third instar - partially cleared gut stage, immunohistochemistry) PMID:21981918; 9 more
- eEF1delta: (embryonic stage 16, RNA in situ); (embryonic stage 14, RNA in situ); 2 more
- Egfr: (third instar larval stage, RNA in situ) PMID:1674921
- egl: (embryonic stage 16, RNA in situ); (embryonic stage 14, RNA in situ); 2 more
- Eglp2: (embryonic stage 17, RNA in situ) PMID:15800049
- eIF2Bdelta: (embryonic stage 15, RNA in situ); (embryonic stage 16, RNA in situ); 2 more
- eIF4A: (third instar larval stage, in situ reporter) PMID:17888422
- eIF4E1: (embryonic stage, RNA in situ) PMID:9065696
- Eip63F-1: (larval stage, northern) PMID:7671827; (larval stage, RNA in situ) PMID:7671827
- Eip74EF (Ecdysone-induced protein 74EF): (prepupal stage P4, transcript expression) PMID:24374353; (prepupal stage P4(ii), northern) PMID:11973616; 3 more
- Eip75B: (prepupal stage P4, transcript expression) PMID:24374353; (wandering third instar larval stage, northern) PMID:2110921; 2 more
- Eip93F: (prepupal stage P4(ii), northern) PMID:7556910; (pupal stage P5(ii), northern) PMID:17339378; 2 more
- elav: (third instar larval stage, in situ reporter) PMID:18245337
- EndoGI: (larval stage, immunohistochemistry) PMID:21055464
- epsilonCOP: (embryonic stage 15, RNA in situ); (embryonic stage 13, RNA in situ); 2 more
- eRF3: (embryonic stage 14, RNA in situ); (embryonic stage 16, RNA in situ); 2 more
- ergic53: (embryonic stage 15, RNA in situ); (embryonic stage 14, RNA in situ); 2 more
- Est17: (embryonic stage 16, RNA in situ); (embryonic stage 14, RNA in situ); 2 more
- Evi5: (embryonic stage 16, RNA in situ); (embryonic stage 13, RNA in situ); 2 more
- ex (expanded): (wandering third instar larval stage, in situ reporter)
- Fas3: (embryonic stage 16, immunohistochemistry) PMID:12930776
- Fhos: (embryonic stage 12, in situ reporter) PMID:24553290; (prepupal stage P4, immunohistochemistry) PMID:22422652; 2 more
- Fkbp12: (embryonic stage 17, immunohistochemistry) PMID:30637096
- fkh: (late extended germ band stage, immunohistochemistry) PMID:17462868; (larval stage, in situ reporter) PMID:31941789; 34 more
- for: (third instar larval stage, in situ reporter) PMID:30303018
- FucT6 (alpha1,6-fucosyltransferase): (embryonic stage 13, RNA in situ); (embryonic stage 15, RNA in situ); 2 more
- fwe: (third instar larval stage, protein expression) PMID:20627080
- fws (four way stop): (embryonic stage 13, RNA in situ); (embryonic stage 15, RNA in situ); 2 more
- fz: (wandering third instar larval stage, in situ reporter)
- g: (embryonic stage 14, RNA in situ); (embryonic stage 15, RNA in situ); 2 more
- Gale: (embryonic stage 15, RNA in situ); (embryonic stage 16, RNA in situ); 2 more
- garz: (embryonic stage 13, RNA in situ); (embryonic stage 13, RNA in situ) PMID:22302994; 11 more
- Gbs-70E: (embryonic stage 14, RNA in situ); (embryonic stage 16, RNA in situ); 2 more
- gce: (wandering third instar larval stage, in situ reporter) PMID:28522854
- Gdh: (third instar larval stage, immunohistochemistry) PMID:24139688
- Gfat1: (embryonic stage 14, RNA in situ); (embryonic stage 13, RNA in situ); 3 more
- GILT1: (embryonic stage 14, RNA in situ); (embryonic stage 13, RNA in situ); 2 more
- GlcAT-P: (embryonic stage 14, RNA in situ); (embryonic stage 13, RNA in situ); 3 more
- Gld: (embryonic stage 15, RNA in situ); (embryonic stage 13, RNA in situ); 2 more
- glob1: (third instar larval stage, immunohistochemistry) PMID:26426154; (third instar larval stage, RNA in situ) PMID:26426154
- Glut4EF: (embryonic stage 16, RNA in situ); (embryonic stage 13, RNA in situ); 2 more
- GlyRS: (embryonic stage, RNA in situ) PMID:10233165
- Gmap: (larval stage, immunohistochemistry) PMID:16904228; (embryonic stage 16, RNA in situ) PMID:16904228
- Gmppa: (embryonic stage 16, RNA in situ); (embryonic stage 14, RNA in situ); 2 more
- Gnpnat: (embryonic stage 14, RNA in situ); (embryonic stage 13, RNA in situ); 2 more
- Got1: (embryonic stage 16, RNA in situ); (embryonic stage 14, RNA in situ); 2 more
- Grp170 (Grp170 co-chaperone): (embryonic stage 14, RNA in situ); (embryonic stage 16, RNA in situ); 2 more
- Gyc76C: (embryonic stage 16, RNA in situ) PMID:23213443
- Hayan: (embryonic stage 15, RNA in situ); (embryonic stage 14, RNA in situ); 2 more
- heca: (larval stage, western) PMID:11463742; (wandering third instar larval stage, transcript expression) PMID:24374353; 4 more
- Hel25E (Helicase at 25E): (larval stage, immunohistochemistry) PMID:9215899
- Herp: (wandering third instar larval stage, in situ reporter)
- Hexim: (third instar larval stage, immunohistochemistry) PMID:22379134
- hh: (embryonic stage, RNA in situ) PMID:1340474
- hid: (pupal stage P5(i), northern) PMID:11973616; (wandering third instar larval stage, in situ reporter); 1 more
- His3.3A: (larval stage, protein expression) PMID:9362542
- His3.3B: (larval stage, protein expression) PMID:9362542
- Hmbs: (wandering third instar larval stage, in situ reporter)
- Hmgcr (HMG Coenzyme A reductase): (embryonic stage, RNA in situ) PMID:9853754
- Hmu: (embryonic stage 14, RNA in situ) PMID:21698206; (embryonic stage 14, RNA in situ); 7 more
- Hnf4: (embryonic stage 14, RNA in situ) PMID:8440243; (wandering third instar larval stage, immunohistochemistry) PMID:19254568; 1 more
- hng3: (wandering third instar larval stage, in situ reporter)
- Hr3: (prepupal stage P1, immunohistochemistry) PMID:9165123; (prepupal stage P2, immunohistochemistry) PMID:9165123; 1 more
- Hr51: (wandering third instar larval stage, in situ reporter)
- Hr78: (larval stage, northern) PMID:7479823; (embryonic stage 13, RNA in situ); 3 more
- Hr96: (late third instar larval stage, immunohistochemistry) PMID:16814731
- hry: (third instar larval stage, in situ reporter) PMID:28305477
- Hsp110: (third instar larval stage, in situ reporter) PMID:10767537
- Hsp60C: (second instar larval stage, RNA in situ) PMID:16385159; (embryonic stage 17(i), RNA in situ) PMID:16385159; 7 more
- Ide (Insulin degrading metalloproteinase): (third instar larval stage, RT-PCR) PMID:24430872; (third instar larval stage, in situ reporter) PMID:24430872
- Idgf1: (embryonic stage, transcript expression) PMID:9847235; (larval stage, transcript expression) PMID:9847235
- Idgf2: (larval stage, transcript expression) PMID:9847235; (embryonic stage, transcript expression) PMID:9847235
- Idgf3: (embryonic stage, transcript expression) PMID:9847235; (larval stage, transcript expression) PMID:9847235
- Idgf4: (embryonic stage, transcript expression) PMID:9847235; (larval stage, transcript expression) PMID:9847235
- ifc (infertile crescent): (larval stage, immunohistochemistry) PMID:28507162
- IleRS (Isoleucyl-tRNA synthetase): (embryonic stage, RNA in situ) PMID:10233165; (embryonic stage 13, RNA in situ); 3 more
- Ilp2 (Insulin-like peptide 2): (early third instar larval stage, in situ reporter) PMID:30266830; (second instar larval stage, in situ reporter) PMID:30266830; 9 more
- INPP5E: (wandering third instar larval stage, in situ reporter)
- Itpr: (third instar larval stage, in situ reporter) PMID:9273145; (third instar larval stage, immunohistochemistry) PMID:9273145
- jagn: (embryonic stage 14, RNA in situ); (embryonic stage 15, RNA in situ); 2 more
- janA (janus A): (third instar larval stage, in situ reporter) PMID:7700229
- Jra: (late third instar larval stage, northern) PMID:11973616; (prepupal stage P3, northern) PMID:11973616; 3 more
- jumu: (larval stage, immunohistochemistry) PMID:19301136
- kay: (prepupal stage P4(i), northern) PMID:11973616
- KdelR: (embryonic stage 13, RNA in situ); (embryonic stage 17, RNA in situ) PMID:24204897; 8 more
- Kdm2: (third instar larval stage, in situ reporter) PMID:9405303
- kis: (third instar larval stage, immunohistochemistry) PMID:10021337
- Kr: (second instar larval stage, in situ reporter) PMID:10704882
- Kr-h1: (wandering third instar larval stage, in situ reporter) PMID:29255055; (prepupal stage P1, northern) PMID:10772791
- kri: (embryonic stage 14, RNA in situ); (embryonic stage 13, RNA in situ); 3 more
- kst: (third instar larval stage, immunohistochemistry) PMID:21111816
- kto: (prepupal stage P2, transcript expression) PMID:24374353; (prepupal stage P1, transcript expression) PMID:24374353; 3 more
- kune: (embryonic stage 16, RNA in situ); (embryonic stage 13, immunohistochemistry) PMID:20407131; 6 more
- l(1)G0320: (embryonic stage 15, RNA in situ); (embryonic stage 13, RNA in situ); 2 more
- l(2)00064: (wandering third instar larval stage, in situ reporter)
- l(2)01482 (lethal (2) 01482): (wandering third instar larval stage, in situ reporter)
- l(2)05327b: (wandering third instar larval stage, in situ reporter)
- l(2)gl: (larval stage, western) PMID:12222562
- l(2)k01209: (embryonic stage 14, RNA in situ); (embryonic stage 15, RNA in situ); 2 more
- l(2)s4199: (wandering third instar larval stage, in situ reporter)
- l(3)02104: (wandering third instar larval stage, in situ reporter)
- l(3)10112: (wandering third instar larval stage, in situ reporter)
- l(3)j11B2: (wandering third instar larval stage, in situ reporter)
- l(3)j1B8: (wandering third instar larval stage, in situ reporter)
- l(3)j4D1: (wandering third instar larval stage, in situ reporter)
- l(3)psg2: (wandering third instar larval stage, transcript expression) PMID:24374353; (prepupal stage P1, transcript expression) PMID:24374353; 3 more
- La: (embryonic stage 17, northern) PMID:8035794
- lab: (embryonic stage, in situ reporter)
- Lamp1: (wandering third instar larval stage, in situ reporter)
- Larp7: (larval stage, immunohistochemistry) PMID:22379134
- Lectin-galC1: (larval stage, RT-PCR) PMID:16475980
- Lgr3: (wandering third instar larval stage, RT-PCR) PMID:25064813
- Lgr4: (wandering third instar larval stage, RT-PCR) PMID:25064813
- lin-52: (third instar larval stage, RT-PCR) PMID:22178095; (third instar larval stage, RNA in situ) PMID:22178095; 1 more
- Lk6: (wandering third instar larval stage, in situ reporter)
- lncRNA:CR31044: (embryonic stage 15, RNA in situ); (embryonic stage 14, RNA in situ); 2 more
- lncRNA:CR43626 (long non-coding RNA:CR43626): (wandering third instar larval stage, in situ reporter)
- lncRNA:CR43650 (long non-coding RNA:CR43650): (wandering third instar larval stage, in situ reporter)
- lncRNA:CR43857: (wandering third instar larval stage, in situ reporter)
- lncRNA:CR46040: (third instar larval stage, RT-PCR) PMID:36930573
- lncRNA:Hsromega: (third instar larval stage, RNA in situ) PMID:8641048; (wandering third instar larval stage, in situ reporter)
- lncRNA:roX1: (third instar larval stage, RNA in situ) PMID:9038336
- lola: (wandering third instar larval stage, in situ reporter)
- lqfR: (embryonic stage 15, RNA in situ); (embryonic stage 14, RNA in situ); 2 more

Structure: embryonic/larval salivary gland
Salivary gland of the embryo/larva.
Identifier: FBbt:00001878
Synonyms: larval salivary gland
Parent terms: is a salivary gland; is a ectodermal derivative; part of larval digestive system
Child terms with annotated genes: salivary gland imaginal ring (13); embryonic/larval salivary gland duct (46); embryonic/larval salivary gland body (131)
